tetrahydrofolate biosynthetic process
Aspergillus nidulans FGSC A4, Gene Ontology annotations

The chemical reactions and pathways resulting in the formation of tetrahydrofolate, 5,6,7,8-tetrahydrofolic acid, a folate derivative bearing additional hydrogens on the pterin group.

Identifier: GO:0046654
Synonyms: tetrahydrofolate anabolism; tetrahydrofolate biosynthesis; tetrahydrofolate formation; tetrahydrofolate synthesis
Parent terms: is a folic acid-containing compound biosynthetic process; is a tetrahydrofolate metabolic process
Child terms with annotated genes: tetrahydrofolate interconversion (6)
Aspect: biological process
Evidence codes: IBA biological aspect of ancestor; IEA electronic annotation

Genes annotated directly (4):
- ANIA_08188 (GTP cyclohydrolase I): involved in, IEA
- ANIA_06032 (trifunctional dihydropteroate synthetase/dihydrohydroxymethylpterin pyrophosphokinase/dihydroneopterin aldolase FOL1): involved in, IBA; IEA
- pabaA: involved in, IEA
- ANIA_06108 (dihydrofolate reductase): involved in, IBA; IEA

Further genes annotated to more specific terms (6):
ANIA_08215, ANIA_02998, ANIA_03058, ANIA_05883, ANIA_01524, ANIA_10745
